mitochondrial trifunctional protein deficiency 1
Caenorhabditis elegans, Alliance of Genome Resources disease annotations

A mitochondrial trifunctional protein deficiency that has material basis in homozygous or compound heterozygous mutation in the HADHA gene, the alpha subunit of the mitochondrial trifunctional protein, on chromosome 2p23.3.The mutation affects enzyme activity due to a deficiency in all three catalytic activities of the mitochondrial trifunctional protein.

Identifier: DOID:0070619
Synonyms: MTPD1; trifunctional protein deficiency, type 1
Parent terms: is a mitochondrial trifunctional protein deficiency
Evidence codes: IEA electronic annotation

Associated genes (2):
- ech-1.1 (Trifunctional enzyme subunit alpha, mitochondrial): implicated via orthology, IEA based on HADHA (Hsa)
- ech-1.2 (Trifunctional enzyme subunit alpha, mitochondrial): implicated via orthology, IEA based on HADHA (Hsa)
